# GO0000989 transcription factor binding transcription factor activity

Organism: Homo sapiens
Source: miEAA, miRWalk GO mature

microRNAs (14):
- hsa-miR-125b-2-3p
- hsa-miR-146a-5p
- hsa-miR-155-5p
- hsa-miR-186-5p
- hsa-miR-222-3p
- hsa-miR-335-5p
- hsa-miR-34a-5p
- hsa-miR-365a-3p
- hsa-miR-423-3p
- hsa-miR-505-3p
- hsa-miR-548a-3p
- hsa-miR-559
- hsa-miR-615-3p
- hsa-miR-661
